GO term: regulation of mitochondrial DNA replication
Species: Mus musculus
Database: Gene Ontology annotations
Description: Any process that modulates the rate, frequency or extent of the process in which new strands of DNA are synthesized in the mitochondrion.
Identifier: GO:0090296
Parent terms: is a regulation of DNA-templated DNA replication; is a regulation of mitochondrial DNA metabolic process
Regulates: regulates mitochondrial DNA replication
Child terms with annotated genes: positive regulation of mitochondrial DNA replication (3); negative regulation of mitochondrial DNA replication (2)
Aspect: biological process
Evidence codes: ISO sequence orthology; ISS sequence or structural similarity

Genes annotated directly (1):
- Mettl4 (methyltransferase 4, N6-adenosine): involved in, ISS; ISO

Further genes annotated to more specific terms (5):
Lig3, Endog, Ssbp1, Atg7, Mtnap1
